# AT2G28810 (part 2 of 6)

Organism: Arabidopsis thaliana
Source: AGRIS AtRegNet

DAP-seq targets, PMID 27203113, continued:
AT2G15010, AT2G44255, AT3G52500, AT2G40815, AT2G33509, AT2G21300, AT3G44800, AT1G57720, AT5G28285, AGP25, AT4G09890, ATBETAFRUCT4, AT1G70960, CPN60B, ORC3, AT1G65920, LGO, XTH31, AT4G18422, AT5G24355, AT5G12470, RHA3B, AT5G41780, cycp3;1, AT4G36370,
AT1G56640, AT2G18220, AT3G30722, PDF1.5, AT5G35420, QRT2, AT3G14170, MLO11, CESA2, LON4, WRKY24, AT3G60320, AT5G46150, AT5G42825, AT4G07408, AT1G69400, AT1G66880, LCR48, AT1G07520, NPY5, AT3G47890, AT5G66310, AT1G12672, AT1G13570, CIPK20,
AT1G33840, AT5G07020, AT5G11416, AT5G27530, TRM23, AT5G17840, XBAT32, AT5G35910, AT5G66455, AT1G21510, AT3G46186, AT3G33055, AT3G52440, MYB7, AT2G42470, AT1G21800, ACA8, EDS5, LCR7, AT1G54660, AT4G09640, AT2G20330, AGD13, AT2G06760, LBD11,
ARV1, CNI1, AT5G03900, MIR394b, AT2G11410, AT4G22214, AT5G64420, AT1G60820, HAT1, AT2G18920, AT4G02200, OSB3, GGT1, AT5G62800, AT1G53380, BGLU15, ANAC087, AT3G58000, LOG9, BBX28, AT2G10120, AT3G32110, AT3G28320, AT1G24620, HL,
AT5G18740, PAP1, AT5G26670, GDU2, AT4G36600, LUH, AT2G07362, AT2G34670, AT1G06550, TAR2, AT3G47070, AT3G23633, CBL, AT5G02580, ZEU1, AT1G43145, AT2G05632, AT3G05160, AT4G35987, AT1G27040, AT5G45113, AT5G23480, AT3G57280, SVL5, AT4G17565,
AT3G28955, AT4G35905, AT1G29950, AT1G57610, AT3G06920, AT1G22440, YUC4, AT3G43315, AT1G25260, AT2G14206, AT1G49850, CNX1, LBD26, AT3G52561, AT2G32210, NAC074, AT2G40660, WSIP2, AT4G18280, AT2G37150, AT2G01810, AT1G75200, scpl35, HAT3, AT3G61390,
PHT1;1, AT2G04115, AT3G52730, AT1G73890, AT3G17120, AT1G76250, AT5G15660, AT4G17908, MES16, IQD16, OPS, AT1G26235, AT2G10802, AT2G29970, AT1G06880, LYK4, SRF8, AT1G05220, AT5G51570, AT5G09462, AGL18, AT5G37790, AT1G05450, EXPA15, AT2G18570,
AT1G75730, AT2G04360, AT2G07170, SIGE, AT5G59000, AT3G19460, AAP1, AT1G75760, AT2G27080, AT5G44720, AT3G45210, AT4G04180, AT1G31850, WAKL10, TPPI, AT1G55360, AT3G62790, AT2G15012, AT4G34420, ABCC10, KAN2, AT1G77682, CPR5, AT5G28888, AT4G29103,
AT1G43570, TPR16, MEE21, ITN1, AT4G03490, SIB1, TCP5, AT5G26262, AT4G20760, AT1G56385, AT2G13730, RUP1, AT5G14770, AT4G36560, FAC1, AT5G06610, LPLAT1, AGL56, AT1G11160, AT4G21910, FLA5, AT1G52415, AT2G46890, AT2G04870, AT3G59200,
OFP18, AT2G04045, AT5G37960, HK5, AT1G03365, AT5G45190, AT3G58290, AT2G24020, PDF2.1, AT3G07690, AT3G44717, AT2G37480, AtMYB103, AT4G20160, AT4G29650, NIP2, AT2G14692, IAA15, AT1G18410, AT5G34882, AT3G43620, AT3G46800, AT3G57930, AT5G26260, AT3G54804,
AT2G37420, AT1G34150, SUS4, AT5G28605, AT4G24860, AT4G32785, GONST1, AT1G61667, GRF11, EXPA13, AT5G46980, AT3G55677, TOPP5, MYR1, PUP19, AT5G12930, AT1G43810, AT3G04840, NRT2.2, AT5G26300, AT2G14160, CCD7, NHX6, AT1G15030, RING1A,
AT1G45160, RAP2.2, AT3G19340, FLA18, CYP705A24, AT5G35732, AT1G53370, UBP17, SCRL21, AT3G18180, ASHH4, AT5G34930, LRX3, MIR839, AT1G27690, AT3G26510, AT5G06110, EHD1, CYCB2;2, AT1G63660, TTL1, ADK1, AT5G39380, AT5G03377, PIP5K9,
AT4G00893, PERK12, WAVE2, TPPH, BRI1, ROPGAP3, AT3G28540, UBP18, NDL1, NET1D, AT1G02305, TOE3, AT3G24450, MLO10, EXO70H7, AT3G22072, AT4G23350, BCE2, AT1G18950, AT4G39190, AT1G53860, AT1G63230, AT1G56020, MTHFR2, TRY,
AT2G43800, AT4G14460, AT1G15920, AT3G19300, AT2G03291, AT1G29980, AT1G36660, AT5G08650, AT4G10650, AT3G42646, AT3G12050, AT3G49100, AT3G01930, AT1G10900, AT4G32030, AT3G17430, AT4G24420, WHY1, MLO12, AT5G46430, AT5G14610, AT3G11230, AT1G19370, RR13, CLE21,
HVA22G, AT1G13230, LPR1, AT1G35660, SCRL16, AT4G36032, AT2G40620, AT1G02710, DBR1, CIB5, AT2G26520, EMB2785, AT1G12120, AT2G06280, AT4G18500, AT5G34839, AT2G27710, GC5, AT5G35945, AT5G28400, AGD4, AT2G16510, AT1G40470, AT2G40400, AT1G54980,
AT2G01840, AT5G22730, SPA3, AT5G43910, AT4G08765, AT1G73180, AACT1, AT2G38255, AT1G28160, BES1, GLDH, AT2G18410, AT1G79720, AT1G32337, MST1, DMC1, NPC3, AT3G42280, AT3G29820, MIR166d, AT4G04408, AT4G16045, CLE7, AT4G16807, COBL6,
TCP1, AT2G06985, AT5G67350, AT1G19690, AT3G56390, AT5G51590, TLP1, FHL, CPUORF7, AAPT1, AT1G65690, AT3G10040, RAC6, AT1G36210, AT3G46240, AT2G07200, AT3G54070, NDA2, AT4G03540, ROC5, AT3G02555, ADAP, AT5G04270, TPR7, AT5G24250,
AT3G60700, AT5G49990, RGD3, HMG1, SPS1, AT3G24210, TBL8, AT3G29690, AT5G47980, AT2G31210, NRPE7, AT5G58390, QWRF2, AT5G42635, VDAC4, ROPGEF2, RECA3, LBD29, AT1G29620, FBS1, ALDH3H1, NAC053, NPQ6, CESA5, PIF7,
AT1G55750, AT5G16500, AT1G05170, AT1G23340, MAF1, AT3G61960, AT1G10745, AT1G02630, AT3G04445, AT3G04860, AT1G71680, VPS35B, AT3G43170, AT2G28660, AT5G42350, OLEO1, TMKL1, AT1G30820, TGG1, AT1G67645, scpl48, AT5G37360, AT2G32520, AT4G08160, AT1G56230,
TGG3, AT3G07568, AT4G07540, UNE7, AT1G53645, AT2G45810, SPL2, AT3G32115, ATPMEPCRD, AT2G35170, KNAT6, AT5G38820, IDN2, CCD8, SCE1, AT3G20640, AT1G78882, AT3G57160, AT2G25350, UCP2, AT5G03130, MPK7, AT5G40640, AT5G67050, AT1G15230,
AT5G53910, AT2G30380, SPK1, AT3G06145, UBP1A, AT4G11950, AT1G27670, AT3G25030, AT5G22160, AT3G28610, AT5G47160, GN, RXF12, STY46, AT4G35985, SUT4, CHX11, AT5G24316, AT2G41451, MLH3, EXO70E1, AT5G09345, PCK1, AT1G32740, AT1G61060,
AT3G11740, AT2G36730, AT2G20635, GRF3, AT1G35170, AT5G56070, AT4G13263, AT5G14920, ATLIG4, AT5G45620, AT3G27283, AT1G71870, AT3G42806, RPL, AT1G47670, MAPR2, AT1G61000, RLP38, AT4G03113, AT4G29960, EMB3011, AT5G67430, AT3G28190, AT4G14620, AT3G29431,
MAP3KA, AT4G16670, AT5G25960, NTF2B, RAD50, NGA4, MLP328, THO7, AT5G48560, ABCA1, AAE12, UGT71B1, AT4G13400, MMH-1, AT3G54925, AT1G10095, AT2G14840, AT3G31910, KNAT3, AT3G16230, AT3G52260, AT5G02730, AT3G17110, GEX1, AT1G13550,
AT5G25757, AT3G19390, AT1G71360, AT3G27220, Tic20-V, AT1G06340, AT2G22080, AT2G41800, AT2G40440, NHX3, MES7, AT2G24030, Toc90, ABCD1, BETA-OHASE 1, AT2G27140, AT3G33572, CRR7, YSL1, RLP24, KNU, AT3G06160, AT3G60920, AT1G54860, AT3G09430,
AT2G18590, TT10, AT2G24205, VEL1, AT2G17723, AT5G64680, PP2-B12, AT4G21366, AGL58, AT4G15061, CUL2, AT4G27450, AT4G08540, AT2G11620, AT1G54880, AT1G14770, AT4G21970, XCP1, AT4G01330, JKD, AT2G25690, AT2G47150, GRP17, SEP4, GATA7,
AT5G38393, CUL3, AT1G27900, MLO6, AT2G22426, AT5G28524, RLP52, AGD9, PRA1.B2, TRM7, U2.6, SERAT2;1, AT2G44830, AT5G09620, LARP1c, AT3G39230, AT2G13580, AT4G39600, AT3G59720, AT1G47780, AT4G17800, PIP5K1, AT5G46140, RAD9, FdC2,
SAMC1, AT5G26830, ATL63, FMO1, UGE2, AT1G17390, AT3G28915, CDKD1;1, AT1G56423, ADSS, AT2G16220, AT1G36010, PIRL6, CRLK1, ARCK1, AT4G26290, GTE6, AT5G50010, AT1G76190, AT4G15050, BGLU31, HB25, IKU1, PKP-BETA1, VHA-E2,
SHM4, AT5G63190, AT1G14210, LTL1, PRS, AT4G29930, FBH4, AT5G50860, DHDPS1, AT1G68238, AT1G65850, AT2G13000, SAPX, AT2G41930, KCO3, CFM2, AT3G22240, AT3G45200, AT5G24600, AHBP-1B, AT3G11390, WRKY7, AT5G47430, AGP23, AT5G40750,
AT5G05230, AT1G26380, AT1G47395, PUT4, AT1G65486, E2F3, AT2G05820, AT2G13760, VLN5, chx28, bHLH34, AT2G36440, AT2G25070, AT3G06778, AT1G27190, TAS1B, AT4G16750, UGT85A1, AT5G47818, UMAMIT12, ABCG12, PSD3, PUB15, AT3G15010, TGA9,
AT4G39360, EXO70H4, AT5G18250, AT3G12880, AT2G03000, PDLP8, CCP3, AT1G49360, AT3G24680, AT3G27480, WRKY62, AT5G38340, MIR774a, AT4G37530, AT4G32780, AT4G06641, NUDT21, FUS12, AT3G11760, AT5G60650, OFP14, G3Pp1, AT2G25100, AT1G19420, PAL4,
AT1G13000, AT1G72500, AT5G51920, ERCC1, AT1G56300, HEMA3, AT2G11730, AT1G31310, GLN1.3, CA1, AT5G54145, AT5G42570, CPK13, AT1G62070, CRT3, GTC2, LP1, AT2G16530, AT4G10150, PP2C74, BGLU41, AT2G44970, AT4G14345, PGL5, AT1G33607,
AT5G47920, DL3, APRR8, GYRB3, FAH1, AT1G16550, SERK2, RIC6, AT5G45000, PAC1, RCI2A, AT4G32530, AT3G54120, ELF8, WNK7, MYBC1, AT5G03180, AT3G16760, KLCR2, AT2G12870, DAR3, AT3G28140, AT5G55870, AT5G18420, ATTPPA,
AT5G23370, AT3G47050, AT2G27775, FIB2, AT1G74790, MGP, IMPA-6, NAC085, AT3G25990, AT3G07150, AT1G26730, AT4G00356, AT3G03773, AT1G48510, AT1G10350, AT3G28580, AT5G01225, CCP1, AT4G04315, AT4G11385, AT3G27360, AT3G07260, ZIP5, AT5G09840, AT3G54740,
TRE1, NPY3, AT1G35333, AT1G70120, AT3G23420, AT2G43550, AT3G59450, AT1G17600, DWF1, GAUT14, GSA2, MIR169i, ROP10, AT5G61990, AT1G42924, AT4G07850, AT4G26130, AT2G43871, AT4G38340, AT1G06450, AT2G39865, AT5G40540, AT5G60090, AT5G53451, AT2G43140,
AT5G65660, LBD16, AT2G17050, ARA12, AT3G60150, AT1G66020, PRP40B, AT3G29595, AT5G53750, AT2G18810, LCR40, AT1G77020, RRTF1, AT1G01250, PRS2, AT1G67865, AT1G68410, MIZ1, AT2G40560, AT3G19560, ELF4-L3, AT2G22590, AT2G18150, ty2, AT3G02630,
AT3G55940, OVA6, AT5G03750, AT3G41345, AT4G30350, AT2G27870, AT1G22767, AT1G49475, AT1G80040, CB5-C, AT3G57780, UMAMIT22, AT2G14630, AT3G15351, SNOR95, AT4G08076, MYB32, MIR405a, AT3G15720, AT4G05581, ARI5, AT5G62240, AT1G26170, AT5G20760, AT5G04160,
AT3G09080, AT5G45060, SNAP30, SPL5, AT2G31920, WAK5, AT1G22970, AT5G19880, AT5G06043, AT2G33200, AT5G41180, AT5G38437, AT2G29770, AT1G75090, AAE15, ARABIDILLO-2, AT4G16040, AT1G57790, AT2G33255, AT3G58050, IWS1, AT5G28525, AT1G51080, AT1G23830, AAP5,
AT5G28260, AT1G16000, AT1G09460, AT1G78810, CK1, MES12, AT3G66652, RTFL18, AT4G20030, AT4G13170, AT4G02660, WRKY32, AT1G73530, NAD-ME2, AT1G30760, AT1G78500, AGL46, AT1G75480, WRKY59, AT2G27980, AT5G37175, AT2G02620, AT1G24792, AT2G20030, AT4G15140,
DEG8, AT3G29034, AT5G10570, AT2G02190, AT1G05740, MTHFR1, MAK10, AT2G13520, AT5G29550, AT5G46115, AT2G37478, AT5G18710, ERF7, AT3G10180, EMB2759, ATKRS-1, AT2G25735, AT4G29600, ALMT9, AT2G16225, NCED9, AT1G63960, GAE6, RABA1i, NMT1,
AT5G04267, AT3G22070, AT3G03726, CSP3, MAF4, ATSYP24, IAA32, AT1G50950, UND, PEX3, NRB4, AT1G32890, ECT3, EIN4, CYCP3;2, IMPA-5, AT5G35341, MYB34, AT3G10116, AT4G15750, AGO4, ABCG16, AT2G10735, AT1G61840, TUB2,
AT5G37570, DRNL, AT5G59990, AT4G37660, EIF4A-2, AT5G07215, AT5G03390, AT1G53180, RGF1, AT3G29187, AT1G33170, emb1129, AMS, AT3G49744, AT1G19430, ABCG6, AT5G54980, AUX1, AT5G07360, AT4G12130, AT5G52070, AT5G01881, BBX29, CRN, AT2G05025,
AT2G26800, COP9, AT4G13150, RL6, GR-RBP3, AT2G10970, NF-YB10, AT4G17420, BTS, AT2G13705, SCPL34, AT5G38386, TPPE, AT5G37890, PUR5, LHY, SK7, AT2G16630, PBP1, AT4G08345, AT1G67160, MOR1, AT4G02580, AT3G44960, OEP16-3,
AT1G53635, AT1G01660, AT5G47150, ACR11, ARP9, CGA1, PP2-A10, MFP1, SUC1, FRU, AT4G20210, AT1G67950, PRL, UPL1, SECA2, AT2G16730, AT3G26935, AT1G22730, eIF6A, AT3G23040, AT1G36070, AT5G40860, AGL87, AT2G23100, AT5G61560,
AT3G29800, DIS1, AT5G05190, AT5G37310, AT4G33960, AT2G05914, ADS1, AT3G22290, STOMAGEN, RHD1, AT2G42170, SYN2, AT3G15420, NAS4, AT4G13650, AT3G24780, AT5G59080, Kin3, CYP78A8, ATMPK13, NDPK3, RCAR3, AT1G04140, AT3G60800, CCR1,
AT3G26530, NRPB12, AT3G21390, AT1G18810, AT3G07530, AT5G25500, AT3G63006, PARP1, AT5G16350, AT2G40290, BPA1, AT3G58920, CYP71B38, AT2G35580, PERK8, XBAT31, AT2G24255, AT5G53205, FLP, AT3G48840, AT5G24200, AT1G14688, AT3G15357, AT5G09960, AT1G26950,
AT2G16460, AT2G23360, AT3G43832, AT5G17600, SUC5, CLE45, ASY3, AT3G48390, AT1G49390, AT4G24480, AT1G30016, MYB31, DML2, AT1G67910, AMY2, AT1G61230, RALFL29, AT4G31740, RBP45B, AT5G58420, AT4G15056, AT3G44610, AT5G36015, EME1B, AT4G27560,
AT5G45120, EPS1, AT2G18190, ATRX, AT1G34740, HK1, SFH3, AT1G62030, AT2G17115, PGM, AT3G26747, LOG2, AT5G20780, PIP5K3, AT5G46970, AT4G00350, AT4G13690, LBD4, AT2G15520, AT4G06583, AT3G27027, GGT4, CHX3, AT1G29090, AT1G02620,
AT3G01310, MSRB1, AT1G36350, SDH8, AT2G16535, AT3G09980, NUDT12, TBL5, AT1G07200, GATL7, NFU1, AT5G43410, AT4G28410, AT4G32620, EDA5, AT2G39980, AT2G42040, BHLH32, GGT3, AT4G02010, AT2G38150, AT4G02910, AT3G61947, AT1G22067, AT1G33870,
CKS1, AT4G38030, AT1G80880, AT3G32917, AT1G33900, SUF4, AT1G72070, AT3G16180, AT4G03376, GATA14, AT5G54660, AT5G53100, AT5G67550, TIM10, SCAR2, AT2G42970, AT3G30405, AT5G47210, AGY1, AT4G04407, AT1G24140, LFR, AT3G25750, YUC5, CLA1,
SS4, MYB26, AT1G64065, AT3G22570, AT5G01170, MIR825, FUS5, AT1G25472, FAO3, AT4G37850, AT1G19000, LPPepsilon1, AT1G19025, C2, AT1G11915, MYB58, AT1G61420, AT3G58060, AT5G49350, AT5G33259, MIR399f, ATSYTF, PIN4, SULTR4;1, AT1G51340,
LEW1, AT1G44830, EPF2, AT2G16180, PDLP1, AT4G17098, NAC050, SCL13, BPC3, ATG8C, CRY2, CRK2, AT1G36310, AT2G16840, AT2G12510, PAP2, NAC101, AT1G11370, AT3G56930, AT1G19320, CUC1, AT3G45910, AT2G15540, AT2G16870, AT1G63580,
AT5G53410, AT1G32030, AT4G08760, EMB3105, AT1G66180, AT3G25795, RIN1, IQD26, AT1G08710, AT1G02590, UBC23, AT5G41420, MYB9, AT3G30170, PDE337, AT5G67640, AT3G12180, AT4G14730, AT2G13900, NSP1, AT3G63450, AT2G19930, ALD1, VPS22, AL5,
AT1G51380, COPT1, AT2G15410, ABCI14, TFL2, CLE1, AT1G18700, ARA1, AT4G15640, AT3G04903, AT1G43310, AT3G32387, AT3G48208, ZFP1, ICK3, AT5G64830, SS1, HB34, AT5G60700, SNF4, PK1B, IPT1, ARF23, SPI, AT3G57600,
ABF2, AT5G06660, AT1G71695, ELIP2, RR20, AT1G24160, AK-HSDH II, PUP4, AT5G02550, CYP71B8, PHT1;4, AT1G47625, AT1G03280, AT3G42565, AT3G59570, AT5G06278, AT2G01755, MIR169b, AT2G24880, XTH21, AT5G28237, AT3G16880, AT1G77040, TCL2, AT1G76660,
UGT74D1, AT2G32450, AT1G24265, G3Pp5, AT1G77640, AT5G55620, AT3G45525, AT5G28515, AT1G52315, AT1G07550, G2484-1, Z-ISO, AT2G34240, AT5G28970, AT1G65570, AT5G17190, AT1G80620, AT2G20780, AT5G16567, AT1G20135, AT1G80940, APD1, RALFL19, AT4G17660, AT2G03080,
HAE, AT4G08170, AT4G12740, AT4G35240, AT5G66816, AT1G19115, LAC16, AT1G74875, AT1G62421, CYP96A9, AT5G49540, AT3G26140, AT2G46640, WRKY70, DABB1, CAT2, AT3G29300, GSTT3, AT5G62576, AT2G41980, PUM3, ABCB4, AT2G44120, AUR2, UMAMIT34,
AT5G17070, PME61, SEOR1, AT3G09085, AT1G01930, WAT1, SCPL13, AT1G11670, AT3G51750, AT1G64100, TMN6, AT3G63320, GASA3, CEN2, GPK1, AT3G50610, AT2G26190, NANA, RNL, AT4G32480, AT4G07940, AT4G22060, AT4G32790, VSR6, AT4G32440,
AT5G44220, IRX9-L, AT4G11210, AT5G59105, AT5G63630, MUR1, CYP86A2, AT1G35840, PUT2, AT1G47271, AT5G42720, NUDT8, URE, ERD5, AT3G29153, AP2, FtsHi1, OFP2, USP, DJ1A, PHS1, AT2G33000, EDA34, AT2G06045, ACLB-1,
AT3G59780, AT1G58400, ACS6, AT5G27980, AT3G01980, CDF1, ATSIK, MIR164b, AT3G28160, CCR2, AT5G55690, AT5G35475, AT4G14740, AT5G28950, PSI-P, AT4G05632, AT1G31220, AT5G35160, AT1G20280, AT2G22600, AT5G28140, AT3G49220, EIF2 BETA, PLA-I{gamma}1, STT3A,
QWRF4, AT4G32000, AT2G10430, AT3G19810, XTH4, AT1G18871, AT5G34920, AT3G27950, ATECP31, AT1G43775, DWF4, FES1, AT3G55290, AXR4, MYB66, RMA1, AT1G06148, AT2G30160, AT5G29624, AT5G13845, TH7, IQD13, SYTD, PHT1;6, AT5G37930,
AT5G26622, EXPB2, Hop1, PRA1.B6, AT1G57860, HA5, AT2G33620, SHOC1, AT5G29015, AT1G02110, PGI1, AT1G67650, RIN4, AT5G43420, UGE5, AT5G41440, AT5G10590, AT1G68820, AT4G01020, AT3G33109, AT5G13560, EB1B, AT2G44290, LAP2, AT2G16900,
SQP2, AT1G22420, PUB18, AT1G61730, AT5G65685, AT4G07666, AT5G35720, AT5G58880, TRM27, AT1G16220, AT1G72210, GH9B8, RALFL27, AT3G14970, ABO1, AT1G77220, AT3G49330, TBL41, AT3G45850, NF-YC3, AT4G37235, AT4G04632, AT2G19802, AT2G15610, AT4G11970,
AT1G44740, AT2G27420, AT4G17270, AT1G67270, BRX-LIKE3, MES3, AT5G42640, AT1G49110, RLP18, bZIP44, MIR830, AT5G10650, AT5G19172, AT3G57470, AT2G04090, ATHM3, AT4G19510, AT1G58110, ABC1, AT4G14060, EBF2, AT1G54620, AT1G10740, AT2G14180, AT5G47700,
HA2, AT3G06090, AT2G03958, AT3G09010, AT4G24710, AT1G15450, AT2G13463, AT5G37478, AT5G25270, OXS3, SUA, AT2G22270, PAP28, AT1G28100, AT4G17590, AT4G03920, AT1G09200, AT4G02860, EDA11, AT5G12220, AT4G08869, AT2G13975, TPPG, PIP, AT1G63640,
AT3G04350, AT5G35580, AT1G26921, AT5G49170, AT3G24508, AT1G49500, AT3G55060, MIR863, PROPEP2, AT3G32894, AT1G30080, OHP2, AT1G38149, AT1G08440, AL7, AT2G14793, AT5G26848, AT1G10747, PUB12, VCL1, AT1G63420, AT5G62865, AT4G35120, NIMIN-2, DI21,
AT4G03823, AT5G22545, AT3G15350, AT2G44670, AT2G47560, AT1G15630, AT1G76280, AT3G22080, AT3G21920, AT2G02370, UGT84B1, AT2G03630, CalS7, WOX14, AT1G67210, cwINV6, AT1G64700, ABCB12, AT4G08033, CIPK15, LCBK1, RL2, SYP72, AT1G12230, AT2G05540,
NRT2.4, LUG, TRP1, AT3G28695, AT5G17340, BLH6, AT1G11185, AT2G40640, AT5G33365, LAX1, AT5G25290, AT5G12460, DIM1B, AT2G07270, AT1G29740, NET1A, D6PKL1, UNE15, AT3G44274, GPX5, AT5G49152, APL, AT4G24700, AT1G28920, ECA2,
AT5G15845, RALFL12, BGLU47, AT5G07940, AT1G30845, AT1G20550, AT5G22600, PIN8, MT2B, ATM1, AT4G08078, AT2G10160, AT1G47860, RGE1, AT5G02050, AT4G39840, AT2G42835, AT1G44040, AT2G19582, PFA-DSP3, AT1G48290, AT1G53640, AT2G23440, AT4G18070, AT4G21360,
AT1G51035, XTH26, AT5G50050, CRF2, AT1G20760, AT5G64600, AT5G56310, SZF1, AT4G12240, AT2G23710, RSH1, AT4G10320, HB17, NRPB5, AT4G38980, PUM13, AT5G04350, UMAMIT32, RPN10, AT5G50011, SD2-5, AT2G04730, AT5G45030, AT3G49930, AT2G44920,
AT1G31380, AT3G55650, AT5G58300, AT3G23470, ATRER1C1, AT5G52430, AT1G63470, AT1G69350, AT2G36090, AT2G05786, AT2G13450, AUG7, AT4G10370, AT1G10810, AT1G07470, AT3G49400, AT4G08692, AT3G55240, AT4G29410, GAI, AT4G08830, AT1G67150, AT5G48490, GAPA-2, AT5G06020,
SPL14, AT2G42100, NPX1, CBF1, AT1G40091, AT1G70581, APG9, DRP3A, AT3G11130, bZIP75, AT5G44574, AT3G25470, CHX20, AT5G42210, AT3G17715, AT5G58784, AT1G24210, AT1G78265, AT3G50620, AT2G40770, AT3G42830, BI1, AT5G11750, MYB2, AT4G16610,
AT1G52630, CYCD3;3, AT4G28703, AT3G21950, AT4G27020, AT2G05550, AT2G40390, AT2G35345, AT4G04600, MDAR1, AT4G25433, AT1G77855, AT2G12780, AT5G42670, AT2G07090, CLT3, MPK18, CYCB3;1, NPR4, AT2G40120, BBX16, AT4G00600, PERK14, PEN1, AT3G42792,
AT4G12423, NF-YB13, AT1G47655, AT5G11240, FIP37, ABF3, WRKY60, AGT3, XIC, OBP3, AT1G36936, AGP9, AT1G56140, AT5G45650, AT2G14045, AT3G50180, AT4G23840, AT4G21260, IAA16, AT2G46308, AT1G34160, AT5G35950, AT4G36170, AT5G12920, ARF16,
AT4G27590, GH9B1, AT1G55550, ATSRL1, ACS5, AT5G30060, FRO1, AT2G46580, AT2G31670, AT2G06562, AT3G43128, AT3G24110, AT1G21835, CRCK3, AT5G25050, AT1G22110, CRY1, RUG1, AT4G31695, AT1G74088, ZW9, PLAT3, AT1G09580, AT3G01325, SHT,
KEG, AT5G47020, AT1G61097, AT4G11200, AAE13, AT4G27875, ATS2, AT5G63300, AT4G08176, GC4, AT2G28315, AT1G62301, AT2G20465, AT5G41612, CHIL, AT1G80230, AT4G36840, AT5G24915, EXO70D1, PUM8, AT5G41920, AT1G09880, AT2G28780, AT4G33780, AT5G29890,
XK-2, SNOR105, AT1G76110, AT4G01671, AT2G17080, CYCB1;4, AT4G20300, PXY, AT5G55770, AT5G34832, AT4G02340, AT4G31930, AT4G08640, ESL1, AT3G29060, FLA16, AT3G20930, ATARD2, AT1G62480, AT2G41705, GRXS13, WNK9, AT3G10190, PIPK10, AT2G13200,
RAP, AT2G11600, MIR172d, AT5G61412, ACD5, sks12, TAS3, ERO2, AT4G18930, CYCD4;1, AT2G25590, LOG1, AT2G30050, RGXT1, AT1G65030, PHOT2, GSTU15, AT2G32235, AT3G26742, AT4G03030, AT5G01335, AT1G51538, AT3G17740, AT3G27700, LRL1,
STH, AT3G06590, WRKY9, AT4G37900, AT3G55780, AT5G04045, AT4G04750, AGC2-1, AT5G46040, AT5G54460, AT1G07170, AT4G10265, CYTC-2, AT3G24240, AT4G12520, AT2G07716, EMB25, AT3G48020, PPa5, AT1G55207, AT3G47200, OFP17, AT5G25410, DJ1F, AT1G24686,
AT1G27330, AT2G17810, CYP91A2, AT5G47550, AT4G17486, AT4G39870, AT1G61750, AT4G11940, AT3G27320, MYB50, CYP81D1, AT3G21338, AT3G27610, AT5G04020, ICK6, DGD1, AT5G06330, DFD, MEE3, AT1G62270, AT5G60260, AT1G18740, PR5K, AT1G47940, AT2G03740,
AT4G27435, IPT2, AT5G39240, AT4G39020, AT2G23780, AT2G38900, AT1G79640, AT3G42791, SIM, AT3G20966, AT3G22150, VAL3, AT5G50740, WLIM1, AT3G46810, AT3G15610, AT5G57830, BAT1, AT1G13820, AT4G30940, IRX12, AT1G27385, AT1G35535, AT1G11030, PAS2,
CLE19, OFP7, LHT2, AT2G05812, AT1G01830, GPT1, AT1G53035, AT1G70010, AT1G75490, AT1G75070, AT2G01970, AT3G24610, AT3G44370, AT5G22440, AT5G56920, AT5G58530, AT4G34690, AT3G07760, AT3G04855, PHT1;3, AT1G48360, AT5G62350, EDR1, AT5G59770, HS1,
SUMO5, INT4, AUG2, AT2G19385, MBP1, AT1G17345, AT3G29773, MLO2, AT4G19780, AT4G07820, AT4G21420, AXS1, AT3G45990, AT3G33151, GLR3.5, AT2G20620, AT5G48680, GAE5, TPS1, FUS3, AT4G22513, LTPG2, AT5G19440, ANT, AT2G02060,
AT5G43790, AT3G30875, AT2G04540, AT1G79520, BZIP53, AT2G38995, AT4G18850, AT1G17960, CYP94D1, ALDH10A8, AT3G44240, AT1G09050, NAC2, AT5G20045, CCT1, AT1G12490, AT1G78110, AT5G17460, AT1G74300, AT2G03936, CML38, EB1a, AT3G14860, AT1G04320, AT4G31460,
AT1G35920, EXL5, GSTU13, AT1G58590, ML3, KAN, ECT2, PR1, UMAMIT11, AT2G47550, HA6, AT2G11330, FBS3, AT5G63520, AT3G56430, AT1G66250, AT2G16960, AT3G14172, DUR, HEME2, ZML1, AT5G49780, HDG10, AT3G05327, AT1G33100,
AT3G62060, AT5G48510, AT1G80440, UMAMIT41, AT4G18425, AT5G20310, HRS1, AT3G21940, GPAT6, AT2G36110, AT2G40710, GA2OX6, ATHB-15, AT2G05910, AT3G28330, AT1G33480, AT5G49370, AT4G12810, ATN1, DL1C, AT3G42710, LCR17, AT4G06571, BSL3, AT2G45403,
AT3G46990, TIM44-2, AT4G09860, AT4G10695, AIL6, EMB2656, AT5G50012, AT2G05935, AT3G18640, AT3G50880, AT4G23520, AT1G05805, AT4G32420, AT2G19790, AT2G04340, AT3G16010, AT4G08430, CKI1, MIR166b, AT2G14520, AT1G63820, AT2G33830, KMS1, AT1G10750, AT1G61260,
AIRP2, BRM, AT5G25840, AT3G42717, CJD1, AT5G14160, AT3G06610, AT5G56430, AT1G46192, AT3G60980, XND1, AT1G49405, MEE29, ETFQO, SAM-2, AT4G18150, AT5G60805, AT3G53320, TRM31, AT2G11200, RABA2c, AT2G29860, MEKK1, SRS6, FZR2,
AT2G48090, AT1G03640, PPI1, CRF1, AT5G54850, CRU3, TRM13, ABF4, UGT84A3, EMB1080, GSL8, HB-12, AT5G51812, FIP1, VHA-A1, AT5G17960, AT3G50720, AT2G25500, COL5, AT5G22788, SADHU5-2, AT3G45242, URED, MAP65-7, AT2G22720,
AT1G64890, LBD27, LCR66, AT4G15165, AT1G73770, TSA1, Prx37, AT1G80745, AT2G32795, AT3G43490, AT4G13580, AT4G33700, AT4G03590, AT1G61430, PIN1, LCR13, NRAMP1, TCP24, AT3G49610, GTG2, AT1G63750, SGR2, FRUCT5, LBD14, AT2G15740,
AT5G28690, PIN6, SCPL19, ARI7, AT3G02640, AT2G43465, AT2G20690, AT3G51720, AT3G01270, AT5G40460, AT4G25315, AT3G57000, AT2G05260, AT1G07990, AT2G37900, AT1G42440, CLE2, TRN2, AT1G78070, SK15, AT4G18870, AT1G76620, AT1G77570, APT3, AT2G38610,
AT3G27180, NAP1;1, AT4G21363, AT4G10201, RGF2, AT3G32393, AT2G12760, STK, AT4G19500, AT4G13215, AT2G42330, TPPB, AT5G10040, BRU6, AT1G65020, AT1G21490, MNS3, AT5G03380, AT5G19095, AT5G65445, AT4G00200, AT5G28886, FAR7, AT1G65780, AT2G25920,
AT2G03650, AT3G32400, AT1G16950, AT1G34590, TAA1, CCB3, AT3G01490, AT5G28560, AT5G63260, AT3G58193, AT1G67480, AT1G35465, AT2G23870, AT4G31410, ZPR3, AT3G60580, ECH2, ATCHX1, AT4G08945, PXN, AT5G54950, WRKY21, AGG3, AT5G26810, AT3G53930,
AT5G22340, Fes1A, TPS11, AT-HF, MAPKKK20, Fh5, AT4G33800, PFD3, AT2G27500, AT1G80750, AT1G44020, ILL6, FMO GS-OX3, CYP71A16, AT1G36920, AT1G03270, AT2G10760, AT4G25170, IDD5, PIL1, AT5G44416, AT3G07210, AT1G78940, ABCB24, AT5G64855,
LSD1, AT5G19257, AT1G27170, AT5G59360, AT1G30925, AT2G32820, AT1G72920, CRT1, BRL3, HCF106, AT4G03285, CDC48, SVB, AT2G13460, AT4G01780, AT1G36640, AT1G26799, AT5G58005, FUG1, AT1G65270, AT5G21030, AT3G59310, RHS6, AT1G71690, SAP130a,
AT5G24460, AT1G68390, AT1G11125, AT2G15320, AT1G36078, ACS10, CYP89A5, SPL15, AT3G57030, AT5G05795, AT1G49250, SGR4, AT4G20970, AT5G55856, AT1G65010, AT3G59070, AT1G09250, SRS5, PUR ALPHA-1, EMB1467, AT2G17060, AT1G22930, AT3G49650, AT1G27420, XCP2,
SERK4, MIR408, AT3G56480, CYP708A2, UMAMIT20, AT5G42655, AT5G10160, SUP, CHL-CPN10, OASC, AT3G55960, NAC005, AT1G54750, TBL43, AT5G58495, AT3G28956, GLYI8, CDPMEK, AT2G02110, AT1G72790, CLE6, MIR390a, AT5G12150, NF-YC8, ABH1,
UCC2, AT4G14820, AT1G57777, AT3G47510, ILL3, AT1G75510, MIPS1, AT5G66650, AT2G14290, AT5G57400, AT1G26798, AT1G03830, AT5G16280, AT1G32470, AT2G03240, AT1G27240, AT5G49530, AT5G45280, AT5G66600, AXR1, AT4G05550, AT3G46340, AT1G60310, TOM3, BOP1,
AT1G55820, ATM, AT2G22941, AT3G05230, CHR5, AT2G45530, ENT4, AT5G24313, HOL1, AT1G14580, AT2G39320, AT1G30920, GSTU11, SHV2, AT2G32295, AT2G15420, SBI1, AT3G27150, AT5G45095, AT4G09160, AT3G58800, MYB92, AT2G26810, RALFL26, AT5G41030,
AT4G03827, AT4G05030, AIM1, AT4G08022, AT5G41605, AT5G65880, ATZW10, AT2G03100, AT3G10015, AT1G70810, GNC, AT1G35780, SEH, AT4G13264, AT1G43060, AT5G62950, AT1G77940, AT4G10940, AT2G25190, AT5G11560, AT4G10890, AT5G58100, AT1G52350, CSN6B, AT5G03995
